Transcription factor: GSC (goosecoid homeobox)
Species: Homo sapiens
Database: ChEA3 tissue library, heart
Content: genes co-expressed with the factor in samples of this tissue

Co-expressed genes (300):
NTS, SP5, FGF17, CER1, GRP, DKK4, DLL3, MIXL1, WNT3A, EVX1, SHISAL2B, TBX6, MEPE, TNS4, MESP2, MSGN1, LHX1, LZTS1, NOTUM, MESP1, HMX1, TBXT, EOMES, TMPRSS11E, CDX4,
RIPPLY2, GAPDHP46, GAPDHP37, HPDL, MMP9, EMX1, GAL, MIR9-1HG, ZIC2, GLIPR1L1, TAGLN3, SNAI1, CHGA, WNT8A, CYP26A1, NODAL, ADRA2C, GAPDHP44, DLX2, KCNF1, CA2, FZD10, CDX1, CTD-2311M21.2, RP11-44N17.1,
KCNK17, RFPL2, GAPDHP29, ARHGAP40, CDX2, GAPDHP63, CNGA4, LIMD2, DRD5, OCIAD2, ZAP70, PRR23D1, TCF7, MSX1, SPATA16, KRT16P1, LTB, PYDC1, TUBB2B, SMIM24, RPSAP53, CAPG, HSPA8P8, EBI3, PDE6G,
SFN, CORO2A, APLNR, AC018738.2, KRT16P3, BARX1, RPL5P8, FGF4, CRYBB1, RRP9, GNG4, C19orf33, OR52A1, AC019097.7, CTB-147C22.3, TRBC2, NUDT15, BCL2L12, ATP12A, SDR16C5, SOCS1, KRT16P2, KCNG1, LLNLF-173C4.2, RP11-147K6.2,
SYT5, LGALS7B, CD1D, SLC7A10, C1orf94, CDC20P1, RPL29P2, PLSCR2, ETV4, ECE2, TUBB3, HOXB8, NGEF, UPP1, RCE1, ARL4D, FKBP1B, GMPSP1, RP4-765C7.2, SC22CB-1E7.1, SOX17, CENPW, SUSD3, TUBB2A, UNC93B6,
UBE2SP2, F2RL1, SLC32A1, PRELID1P1, PHOX2A, CNTFR, RP11-169K16.8, BAIAP3, HOXA1, ZNF165, CTC-458A3.1, PYCARD, PHLDA2, GRM4, APRT, RP11-621K7.1, SEMG1, BSCL2, ZFP42, GBX2, CST2, RPS2P7, SOX14, MAGEB17, SNRPF,
RPS3AP47, RPSAP11, VRTN, RBP1, ADGRB1, BHLHE22, DMRTA2, DUSP4, NECAB2, HMGB1P5, INA, ORAI1, PLAU, GPR87, RP11-51O6.1, PRR23D2, PPIAP31, MMP13, L1CAM, UBE2S, FUOM, RGS10, NUDT1, RP1-228H13.1, RASGEF1A,
KLRG2, HLA-G, TUBA1C, MATN4, KB-1683C8.1, RP11-624L12.1, AC079250.1, FABP5P1, ABRACL, RTP1, QPCT, RP11-864N7.2, RPS7P10, HMGA1P1, TMEM92, PKMYT1, RTBDN, DRC7, EPHA1, SNRPD1, WNT3, PALM3, HS3ST3A1, CRYGD, OTX2,
IL11, SELENOH, GAPDHP65, MIS18A, TUBB8P6, TTC9, PFDN4, KLK6, CLMB, RPSAP61, PPP2R2C, CLDN7, AC226119.4, RP11-34P13.15, NR2C2AP, POLR1G, RPS21, PRELID1, PTPRN, NKAIN4, ADA, LSR, NSUN5, KCNK12, LSM6,
KCNQ2, LSM2, SLC6A15, JPT1, CNFN, SNRPG, KCNH8, RPL3P2, VGF, UBA52, PKM, TXN, RAD51, EEF1A1P17, SPANXD, RP11-627K11.1, ANP32B, TXNDC17, ABT1, MRPL11, MNX1, RPL17P20, TMEM132D, SS18L2, CTA-351J1.1,
C6orf132, APEX2, DMRT1, RPL7AP66, DCTPP1, PAEP, NCAN, GPR143, MEA1, FABP5, GALNT14, FSCN1, PIMREG, TBCA, EPHX3, HCRTR2, AC007365.4, CDA, DLX4, PIN4, POU2F3, TUBB8B, CDC20, TRMT112, SPINT1,
CMTM7, PSRC1, RGS16, APOC1, RPS19, RP11-543B16.2, PRAC1, RPA3, RP11-587D21.1, SERPINB9, GDAP1L1, EXOSC3, SEM1, SP7, ALYREF, C11orf98, GH2, AC022182.2, MRPL52, SNRPB2, SNCB, AJAP1, ASPHD2, GALE, TGIF1
